Organism: Homo sapiens
Source: ChEA3 tissue library, lymphatic
Content: genes co-expressed with the factor in samples of this tissue

Co-expressed genes (300):
CCDC171, TET1, CYP2U1, LEF1, H2BC18, MYB, NREP, H2BC14, TSHR, MCPH1, MALRD1, H2BC27P, AOX2P, UGT3A2, SCAI, DNTT, RP11-1023L17.1, MAP1A, TRAJ40, TBC1D19, OR10T2, GALNT7, CHRNA3, H3C4, ANKRD36C,
SLC35A3, TRAJ13, RP11-124L9.2, RAG2, ELOVL4, CDR1, CEP128, CALN1, H2BC9, TRAJ34, TRAJ22, PTCRA, TRAJ33, SLC7A3, TFDP2, H2BC6, ZNRF1, PXYLP1, TRBV7-2, TCF12, CD1A, H2BC13, NBEA, PLCL1, H3C15,
H3C14, TRAJ7, H2BC10, SCN3A, MED13L, CCR9, HNRNPA1P62, LCT, KANSL1L, RPL7P45, LCORL, NLGN4X, SATB1, TRBV12-4, EPC1, CCR12P, IGFL4, RPL17P3, GPRASP3P1, GUSBP1, ARPP21, H2BC12, NFATC3, H2BC7, TLL2,
H2BC17, MTCO2P1, H2BC15, TRAJ57, VIPR2, RAB11FIP2, H3C11, H2BC26, H3C10, BAHCC1, FAM238B, PITPNM2, PHF20L1, RP11-33B1.1, TRAJ11, TRAJ5, ZNF519, ATP10B, SALL2, RRN3P3, TRAJ42, ELFN2, OPALIN, H2AC16, TRAJ18,
CACNB4, H2BC5, H3C13, RP11-404O13.4, H3C7, ZBTB35, TRAJ9, IKZF2, ZNF529, MTHFD2L, TRPV6, E2F2, SLCO5A1, TRAJ28, H2BC3, MTA3, HAO2, H2AC14, XKR4, GSE1, USP49, H2AC8, ZNF154, CD1B, RPTOR,
TRAJ14, AOX3P, H4C1, AP000304.12, TRBV12-5, ANKRD18EP, ZC3H6, PAX9, TENM1, NEIL3, BCL11B, H2BC4, ERCC6L2, SETMAR, OR10R3P, ABTB3, CD1E, TRAJ38, STXBP4, CD38, ARL5C, CHFR, TRBV4-3, ZNF605, IGLL1,
MYOM3, SMIM8, SUZ12P1, WWOX, H2BC12L, PTGDR2, ITPR2, FOXN3, RP11-252A24.2, FKBP4P1, ZNF596, DET1, OR10R2, TAC4, H2AC20, CERS6, TRAJ12, TRAJ56, LDLRAD4, CCSAP, GJB6, TRAJ23, RP11-98J23.2, CREB1, H4C6,
RP11-100G15.12, MLLT11, NMNAT1P1, KIF27, BCORP1, TRBV15, CD8B2, TMEM260, PELI2, RP11-646I6.3, EI24P2, DIS3L2, OR10K1, NCBP3, LMO7, EYA4, H4C11, RP11-206L10.8, PUS7L, BHLHE23, MRPS6P2, ZNF345, SH3GL3, ZNF765, H3C2,
SLC18A2, MCHR1, RP3-370M22.8, TPTEP1, IRX1, ZFY, SHQ1, H1-4, LRRC37A17P, ALG10B, PAFAH2, KRT84, H3C3, RIMBP3, CHD1, CASP8AP2, ZMYM4, PLGLB1, ZNF518A, KRT18P29, IGHV3-35, RP6-24A23.6, TRAJ59, H3C1, H2AC13,
KCNA1, ZNF383, TRBV5-7, TRAJ43, ATP6AP1L, WHAMMP3, C11orf16, ANOS2P, AC006116.20, KIAA2012, C1QTNF9, EPHB6, PRR13P2, PARGP1, AC007253.1, PGAM2, TMPO, RNASEH2B, IGHV3-19, TRBV6-5, ERCC4, DTWD1, GAL3ST4, ANKRD20A5P, ZC3H12B,
SPDYE1, PRR4, ST3GAL6, TRAJ48, ZNF337, STPG4, TRBV30, HMGN2P28, ABO, TBATA, TMEM161B, ZNF718, ROCK1, RP11-986G18.3, RP11-311H10.7, IFT70B, UBE2Q2P2, VWC2L, TRBV3-2, ODF2, ANTXRLP1, ZNF512, H4C4, ZNF22, CEP70,
TUBA1B, PRIM2, IGHVII-43-1D, TRDJ2, NUP214, AC006994.1, GHRL, SLC71A3P, BMS1P2, BMS1P1, CDH3, PCBP3, KIZ, BAZ2B, TRAJ20, MRPS31P5, AC130709.1, LRRC77P, ANXA8L1, CD8B, NKAPP1, MAZ, RP11-613H2.1, AC092835.2, FAM238A

Transcription factor: ZNF280D (zinc finger protein 280D)
